Organism: Homo sapiens
Source: Alliance of Genome Resources disease annotations
Evidence codes: IAGP association of genotype and phenotype; IDA direct assay; IEA electronic annotation

Associated genes (3):
- MT-ND1 (mitochondrially encoded NADH dehydrogenase 1): implicated, IAGP PMID:18807169
- AGTR1 (angiotensin II receptor type 1): implicated, IAGP PMID:21771600
- FXN (frataxin): implicated via orthology, IEA based on Fxn (Mmu), YFH1 (Sce), fh (Dme), frh-1 (Cel) | implicated, IAGP PMID:8596916; IAGP PMID:10543403; IDA PMID:22113996; 4 more

Disease: Friedreich ataxia
An autosomal recessive disease, usually of childhood onset, characterized pathologically by degeneration of the spinocerebellar tracts, posterior columns, and to a lesser extent the corticospinal tracts. Clinical manifestations include GAIT ATAXIA, pes cavus, speech impairment, lateral curvature of spine, rhythmic head tremor, kyphoscoliosis, congestive heart failure (secondary to a cardiomyopathy), and lower extremity weakness. Most forms of this condition are associated with a mutation in a gene on chromosome 9, at band q13, which codes for the mitochondrial protein frataxin. (From Adams et al., Principles of Neurology, 6th ed, p1081; N Engl J Med 1996 Oct 17;335(16):1169-75) The severity of Friedreich ataxia associated with expansion of GAA repeats in the first intron of the frataxin gene correlates with the number of trinucleotide repeats. (From Durr et al, N Engl J Med 1996 Oct 17;335(16):1169-75)
Identifier: DOID:12705
Synonyms: Friedreich's Ataxia; Friedreich's Disease; Friedreich's Familial Ataxia; Friedreich's Hereditary Ataxia; Friedreich's hereditary ataxias; Friedreich's hereditary spinal ataxia
Parent terms: is a autosomal recessive cerebellar ataxia; is a mitochondrial metabolism disease; is a primary cerebellar degeneration
Child terms with annotated genes: Friedreich ataxia 1 (1)
